Gene list: MAP3K1
Species: Homo sapiens
Database: Harmonizome dataset Pathway Commons Protein-Protein Interactions
Description: mitogen-activated protein kinase kinase kinase 1, E3 ubiquitin protein ligase. The protein encoded by this gene is a serine/threonine kinase and is part of some signal transduction cascades, including the ERK and JNK kinase pathways as well as the NF-kappa-B pathway. The encoded protein is activated by autophosphorylation and requires magnesium as a cofactor in phosphorylating other proteins. This protein has E3 ligase activity conferred by a plant homeodomain (PHD) in its N-terminus and phospho-kinase activity conferred by a kinase domain in its C-terminus. [provided by RefSeq, Mar 2012] (NCBI Entrez Gene Database, 4214)
Link: http://www.ncbi.nlm.nih.gov/gene/4214
Set type: interacting protein
Association: protein-protein associations from low-throughput or high-throughput protein-protein interaction data
Measurement: association by data aggregation

Genes (754):
ABCA1, ABCA9, ABCB1, ABL1, ABL2, ABRA, ACACA, ACACB, ACAD11, ACTA1, ACTB, ACTBL2, ACTC1, ACTG1, ACTN1, ACVR1, ADAMTS20, ADNP, AFDN, AGK, AGPAT1, AHNAK, AHNAK2, AIFM1, AIFM2,
AJAP1, AKT1, AKT2, AKT3, ALK, ALPK3, ALYREF, AMER1, ANLN, ANXA2, AP2A1, AP2A2, AP2B1, AP3B2, AP4B1, APC, APLP1, ARFGAP1, ARG1, ARHGAP17, ARHGAP21, ARHGAP32, ARHGAP4, ARHGAP9, ARHGEF11,
ARHGEF12, ARHGEF6, ARID4B, ARID5B, ARPC5, ARR3, ARRB1, ARRB2, ATM, ATP5F1C, ATP5PO, ATP6V1D, AURKA, AURKB, AXIN1, AXIN2, AXL, AZI2, BACH2, BAG2, BAG5, BAHCC1, BCLAF1, BICRA, BMP2K,
BOLA2, BPTF, BRAF, BRCA1, BRD10, BRWD1, BSN, BUB1, C4A, CACNA1G, CAD, CALCOCO2, CALD1, CALM1, CAMK2D, CAPN1, CASP3, CAVIN3, CBFB, CCM2L, CCT3, CCT4, CCT5, CCT6A, CCT8,
CD40, CDC26, CDC37, CDC42, CDC42EP1, CDK13, CDK3, CDK4, CDK5RAP2, CDK7, CDV3, CENPF, CENPV, CEP170, CEP55, CFAP91, CFL1, CHAF1B, CHUK, CKAP4, CLEC11A, CLSTN1, CLTA, CLTB, CLTC,
CNOT11, CNOT4, CNTN5, CPNE1, CPNE8, CPSF2, CRK, CRKL, CROCC, CRTC1, CSF1, CSMD2, CSN2, CSNK1A1, CSNK1A1L, CSNK1D, CSNK1E, CSNK1G1, CSNK1G2, CSNK1G3, CSNK2A1, CTBP1, CTNNA1, CTNNB1, CTR9,
CTTN, CUL5, CYBA, CYP2U1, DACT1, DAPP1, DBNL, DCAF7, DDB1, DDX24, DDX3X, DDX47, DDX5, DDX51, DENND3, DENND6B, DGKE, DGKG, DGKH, DGKZ, DHRS2, DHX15, DHX58, DHX9, DIP2B,
DIRAS2, DLG1, DMD, DNAH3, DNAH8, DNAJA1, DNAJA3, DNAJB12, DPM1, DPY30, DTX1, DUSP15, DVL2, DYNC1LI1, DYNLRB1, DYRK1A, DYRK1B, ECSIT, EEF1A1, EEF1A2, EGF, EHHADH, EIF2AK4, EIF3I, EIF4B,
ELFN1, EP400, EPB41L3, EPC1, EPHA1, EPHA2, EPHB3, EPHB4, EPPK1, ERBIN, ERH, ERP44, ESR1, ETV3, ETV6, EXOSC1, F2R, FADD, FAF2, FAM117B, FANCM, FASN, FASTKD1, FER, FERMT3,
FKBP5, FLNA, FLNB, FN1, FN3K, FOSL2, FOXC2, FRMD6, FRMPD4, FZD10, FZR1, G3BP1, GABRR1, GAK, GAPDH, GEMIN4, GEMIN5, GFPT1, GLUD1, GPR158, GRAP2, GRB2, GSK3B, GSN, GSTP1,
GTF3C4, H1-1, H1-10, H1-2, H2AC13, H2AC21, H2AC4, H2AX, H2AZ1, H2BC14, H2BC17, H3-3A, H4C6, HADHA, HADHB, HCFC2, HDAC2, HDLBP, HIPK2, HIRA, HK1, HNRNPA1, HNRNPC, HNRNPD, HNRNPH1,
HNRNPK, HNRNPM, HNRNPU, HOXA10, HOXB5, HRAS, HSD17B4, HSP90AA1, HSP90AB1, HSPA1B, HSPA1L, HSPA5, HSPA6, HSPA7, HSPA8, HSPA9, HSPB1, HSPBP1, HSPH1, HTATSF1, IFNG, IFNGR1, IGF2BP1, IGF2BP2, IKBKB,
IKBKE, IKBKG, IL16, IL1B, IMMT, INA, INSL6, INSM1, IRAK1, IRF7, IRS4, ITGAL, ITGAV, ITGB3, ITK, ITPR3, JAK1, JAK2, JAK3, JUN, KALRN, KANK2, KARS1, KAT5, KCNG3,
KCTD3, KIAA0319, KIF12, KIF20B, KIF2C, KIF3A, KLF10, KMT2A, KPNB1, KRAS, KRT18, KRT74, KTN1, LAT, LBX2, LCN12, LCP2, LEO1, LGALS1, LGALS3BP, LGALS7B, LIMA1, LIMK1, LIMK2, LIMS1,
LMNB1, LOX, LRP11, LRP1B, LUZP1, MAFA, MAGEB10, MAGI1, MAP1A, MAP2K1, MAP2K2, MAP2K3, MAP2K4, MAP2K6, MAP2K7, MAP3K11, MAP3K14, MAP3K4, MAP3K5, MAP3K7, MAP4K1, MAP4K2, MAP4K3, MAP4K4, MAP4K5,
MAP7D1, MAPK1, MAPK11, MAPK14, MAPK3, MAPK8, MAPK8IP3, MAPK9, MARK1, MARS1, MAST4, MATN4, MAX, MCF2L2, MCM4, MCTP2, MED12L, MEP1B, MERTK, MFHAS1, MIB1, MIDEAS, MOB1A, MPRIP, MRGBP,
MRPL14, MRTFA, MST1R, MTIF2, MTRF1, MUC3A, MUC5AC, MYC, MYH10, MYH9, MYL6, MYLK, MYLK2, MYO18A, MYO1C, MYO1D, MYOCD, NAIP, NAV3, NCOR1, NCOR2, NDUFS1, NFATC3, NFIL3, NFKBIA,
NOLC1, NOMO2, NONO, NOP10, NOP2, NOP56, NPC1L1, NPM1, NPR1, NPTX2, NR4A1, NRAS, NRDC, NRK, NSUN2, NUAK1, NUCLEOLIN, NUP98, OBSCN, OPHN1, OTUD4, PABPC1, PADI2, PAK1, PAK2,
PAK3, PAK5, PALD1, PCBP2, PDE4D, PDHA2, PDLIM4, PDLIM5, PDS5B, PDX1, PFDN2, PGD, PHF20, PHF6, PHKA2, PIK3C2A, PIK3R2, PITX2, PKM, PLA1A, PLA2G4A, PLCB2, PLCG1, PLEKHH1, PLOD2,
PML, POLG, POLR1A, POLR1C, POLR1E, POLR1G, POLR2E, POLR3A, POP4, POTEKP, PPA2, PPIA, PPIP5K2, PPM1A, PPM1B, PPP1R12A, PPP2CA, PPP2R1A, PPP2R3B, PPP2R5E, PREX2, PRG4, PRKAR1B, PRKD2, PRMT5,
PRP4K, PRR11, PRRC2A, PSMA3, PSMC1, PSMD2, PTBP1, PTCH2, PTK2, PTK2B, PTPRK, QPCTL, RAB11FIP5, RAB35, RAC1, RAC2, RAC3, RAD17, RAD50, RAF1, RAG1, RALGAPA1, RANGAP1, RBFA, RBFOX2,
RBM10, RBM39, RCN2, RFX7, RGS3, RHOA, RIMS2, RIPK1, RIPK2, ROCK1, RPA1, RPL10, RPL10A, RPL11, RPL12, RPL13, RPL14, RPL18, RPL19, RPL21, RPL22, RPL24, RPL26, RPL26L1, RPL3,
RPL30, RPL31, RPL35, RPL35A, RPL36, RPL37A, RPL4, RPL6, RPL7, RPL7A, RPLP0, RPLP0P6, RPLP1, RPLP2, RPP30, RPRD2, RPS11, RPS13, RPS14, RPS16, RPS17, RPS19, RPS2, RPS21, RPS23,
RPS27, RPS27L, RPS3, RPS3A, RPS4X, RPS6, RPS8, RPS9, RRM1, RRP1B, RUNX1, RUNX2, RUVBL2, S100A9, SACS, SAG, SAMD9L, SBNO2, SCYL2, SDF4, SDHA, SEC11C, SERPINH1, SETX, SF3B1,
SF3B2, SFPQ, SGO2, SH3GL3, SH3RF1, SHANK2, SHE, SIPA1L3, SLC1A2, SLC1A5, SLC25A10, SLC25A5, SLC25A6, SLK, SMAD2, SMARCA5, SMC6, SMPD1, SMPD2, SMPD3, SMTN, SMYD4, SNRPD1, SNRPD2, SNRPF,
SNX19, SOCS1, SOCS5, SPATA31H1, SPIN1, SPIN3, SPP1, SPTAN1, SQOR, SRPK2, SRRM2, SSR4, ST6GALNAC6, STAT1, STAT3, STK38, STK38L, STK4, STXBP5, SUCLG1, SUCLG2, SUMO1, SYNE1, TAB1, TAF2,
TANK, TBK1, TBKBP1, TBL2, TCOF1, TCP1, TDG, TENM2, TEX2, THRAP3, TIMM50, TMEM131L, TMOD3, TMPO, TMPRSS11A, TNFRSF10A, TNFRSF10B, TNFRSF18, TNFSF10, TNIK, TNPO1, TNR, TNS2, TP53, TPH1,
TPP1, TRABD2A, TRADD, TRAF2, TRAK1, TRAP1, TRIM28, TRIM5, TRPM1, TRRAP, TTN, TUBA1A, TUBA1C, TUBA3C, TUBA4A, TUBB, TUBB2A, TUBB2B, TUBB3, TUBB4A, TUBB4B, TUBB6, TUBB8, TUFM, TXN,
TYK2, UBA1, UBA52, UBASH3A, UBB, UBC, UBE2D1, UBE2D2, UBE2D3, UBE2D4, UBE2E1, UBE2I, UBE2L6, UBE2N, UBE2W, UBTF, UQCRFS1, USP10, USP24, USP36, USP48, USP9X, VCP, VIM, VPS35,
WDFY3, WDR77, WEE1, WIPF1, XKRX, XRCC5, XRCC6, XYLT1, YAF2, YBX1, YES1, YWHAB, YWHAE, YWHAG, YWHAQ, ZBTB18, ZBTB40, ZC3H18, ZC3H7B, ZFHX3, ZNF106, ZNF354B, ZNF541, ZNF586, ZNF703,
ZNF740, ZRANB2, ZYX, ZZEF1
